Organism: Homo sapiens
Source: Enrichr library Virus-Host PPI P-HIPSTer 2020
Set type: human proteins that interact, or are predicted to interact, with a virus or viral protein
Resource: http://phipster.org/

Genes (29):
BAG3, CD4, CD8A, DAAM1, DIAPH1, DIDO1, EGFR, ENAH, EVL, EZR, FASLG, FMNL1, FN1, GRB2, HSPA5, LILRB2, MEX3C, PDE4D, PFAS, SQSTM1, SRC, SRPK2, STAT1, STAT3, TUBB,
UBC, UBD, VARS1, WASF1

Gene set: Monkeypox virus secreted epidermal growth factor-like protein
